# GO0010310 regulation of hydrogen peroxide metabolic process

Organism: Homo sapiens
Source: miEAA, miRWalk GO mature

microRNAs (11):
- hsa-miR-192-5p
- hsa-miR-194-5p
- hsa-miR-215-5p
- hsa-miR-652-3p
- hsa-miR-26b-5p
- hsa-miR-30c-5p
- hsa-miR-193b-3p
- hsa-miR-142-3p
- hsa-miR-101-3p
- hsa-miR-122-5p
- hsa-miR-155-5p
